Relations of Homo sapiens CABP4 in curated interaction databases, through Pathway Commons

CABP4 interacts with BCL6 (IntAct/BioGRID) [PMID 27107012]; CACNA1F (IntAct/BioGRID/HPRD) [PMID 15452577, 27226626]; DCAF6 (BioGRID) [PMID 33961781]; IKZF3 (IntAct/BioGRID) [PMID 27107012]; LNX2 (IntAct/BioGRID) [PMID 27107012]; MFHAS1 (IntAct/BioGRID) [PMID 29513927]; SPTB (BioGRID) [PMID 33961781]; TLE5 (IntAct/BioGRID) [PMID 27107012].